# GCM2 human tf ARCHS4 coexpression

Organism: Homo sapiens
Source: Enrichr library ARCHS4 TFs Coexp
Set type: genes whose expression correlates most with the named gene across public RNA-seq samples
Resource: http://amp.pharm.mssm.edu/archs4

Genes (299):
CTB-25J19.1, RP11-281J9.1, ZNF7, KCNJ16, USP17L2, CHCHD2P11, PRAMEF11, AC011290.5, VN1R85P, CTC-425K20.1, USP17L7, FEN1P1, AC005740.3, KL, CYP21A1P, NBPF2P, ABHD10, EPGN, GAPDHP55, FAM90A12, GOLGA8R, STRC, RP1-37E16.12, FAM204BP, HNRNPCL3,
GS1-259H13.13, RPL23P4, PDIK1L, FAM86MP, FAM90A23, EXOSC3P1, TMEFF2, ZNF679, RP11-288C17.1, SLC25A5P5, SIX2, LRRC61, DHRS4L1, SIAH1, SPATA17, TRAV8-2, GOLGA8EP, HNRNPA3P2, DIRAS3, KIF13B, RPL15P4, PVRIG, HSPE1P27, C5orf22, ACTG1P3,
TUBG1P, RP3-395C13.1, PRAMEF14, RAD1P1, PCDHB8, CSMD3, AC064850.4, SLC25A5P7, CCT7P1, LIME1, RP4-742C19.12, RP11-597A11.4, HAT1, PRAMEF18, RP11-797J4.1, CFAP97, HMGN2P18, ZBTB45P2, TIMM17BP1, NBPF9, CDRT4, APOBEC3H, AC010547.9, TMEM236, OR6R2P,
EEF1B2P1, REXO1L1P, PRAMEF20, OR10V3P, AC092106.1, AC008427.2, MAFB, ACSL3, CTAGE14P, MYO1D, AP000705.8, RP5-1056L3.3, IGLV3-13, TACR3, FAM90A4P, RP11-231E6.3, SLC25A38P1, SLC2A3P4, HCAR1, RP11-384B12.2, GOLGA8DP, AC055733.1, ZSCAN32, VN1R76P, AC006994.1,
RP11-259P6.3, PRAMEF25, ELOA3DP, RP11-356I18.1, XXCOS-LUCA11.5, CPLANE1, LRP2, FAM90A25P, REXO1L8P, CHGA, USP17L20, RP11-432M8.17, TRIM51BP, MBD3L3, MTND1P19, KLF7P1, PRAMEF9, AP3S1, ATP5PBP3, SLC17A5, PSG8, RP11-345P4.6, HIGD2B, FXNP2, DUX4L7,
PRSS45P, ATP8A1, ELOA3P, RP11-779O18.2, AC018892.9, PCNAP3, AC021876.4, GOLGA8VP, CDH9, ZP3RP, TAS2R10, CH17-64J14.6, USP17L11, C17orf58, ZDHHC13, RP11-33B1.1, OR4F3, ANXA2P1, FAHD2P1, DUX4L26, TRBJ1-3, LPA, CGB2, OR11H7, SLC35E2A,
ZMYM6, DUX4, MBTPS2, PRAMEF12, IPMK, CTB-51E13.1, KLHL1, RP11-108K14.8, FAM90A2P, PPIAL4A, BRCC3P1, RP1-37M3.8, TRBJ1-6, NUTM2A, SERPINH1P1, DSPP, RAPGEF5, ZNF695, CCNQ, HRNR, PREX2, RNF217, HMGN2P15, HMGN2P7, HMGN2P9,
INPP5J, MYCBP, MEMO1P1, SPDYE11, NUTM2B, CTD-2339M3.1, RP11-159F24.2, SPIC, RP11-428L21.2, AC068279.3, HYLS1, USP17L22, CTAGE9, TMEM39B, CISD1, SGK1, TNXA, NHP2P1, CCDC172, PRAMEF8, RPL13P4, IGSF11, PBX3, GSX2, ENPP7P14,
AL138706.1, ZNF735, LGALS9B, ATP5PBP6, RP11-686D22.10, TINF2, RP11-384B12.3, USP17L6P, SPATA31A3, LA16C-17H1.3, SPOCK3, HMGN2P41, RAB1C, TRBV6-5, SPATA31A5, CCNHP1, HMGB3P17, RPL7AP6, TRIM49D1, HNRNPCL2, FAM90A24, CHRNA4, HNRNPCL1, PRAMEF5, ELOA3BP,
ZNF80, SCYL2, TFAP2D, ATP5MGP2, AC010240.2, FAM90A1, TRIM53AP, AC011295.1, RP11-81A1.3, RPL30P13, RP11-793H13.12, CASR, CACNA2D1, CD109, OR51B4, RP11-72B4.2, NUTM2D, SPDYE4, RP11-666O2.5, RPL36P2, ZNF718, DDX3P1, SUPT20H, TRAIP, HNRNPA3P1,
SUMO2P14, MTHFD1P1, FXYD4, AC069257.6, EPB41L3, LGI2, NBPF19, RP11-497H16.5, CYP4F22, TAFA2, OR2A4, CTAGE4, RP11-173M1.5, CT47A12, ZBED10P, ZSCAN4, BRINP3, BSPRY, ATP6AP2, MMGT1, RP5-1022E24.6, NUTM2HP, MTNR1B, RP11-172C16.4, AKR7A2P1,
POM121L6P, SSBP2, ZNF91, MBD3L2, LINC00431, KCNH4, RP11-419N10.5, HPSE2, RARRES2, REXO1L6P, PRAMEF19, SPATA31A6, RP11-323I15.2, IWS1, PAX1, RP11-10F11.4, RFPL4A, HNRNPDP1, H2AZP4, RP11-96O20.4, TP53TG3, TRBJ1-4, CTAGE6, ZC3H15
